podosome
Xenopus tropicalis, Gene Ontology annotations

An actin-rich adhesion structure characterized by formation upon cell substrate contact and localization at the substrate-attached part of the cell, contain an F-actin-rich core surrounded by a ring structure containing proteins such as vinculin and talin, and have a diameter of 0.5 mm.

Identifier: GO:0002102
Parent terms: is a actin-based cell projection
Aspect: cellular component
Evidence codes: IBA biological aspect of ancestor; IEA electronic annotation

Genes annotated directly (2):
- asap1 (ArfGAP with SH3 domain, ankyrin repeat and PH domain 1): is active in, IBA
- bin2 (bridging integrator 2): is active in, IBA

Genes annotated directly: located in, IEA (12):
- afap1l1 (actin filament associated protein 1 like 1)
- amotl2 (angiomotin like 2)
- cttn (cortactin)
- dbnl (drebrin like)
- dnm1 (dynamin 1)
- dnm2 (dynamin 2)
- palld (palladin, cytoskeletal associated protein)
- scin (scinderin)
- sh3gl1 (SH3-domain GRB2-like 1)
- sh3pxd2a (SH3 and PX domains 2A)
- sh3pxd2b (SH3 and PX domains 2B)
- vcl (vinculin)
